# MP:0008703 decreased interleukin-5 secretion

Organism: Mus musculus
Source: Enrichr library MGI Mammalian Phenotype 2017
Set type: genes associated with a phenotype

Genes (18):
Bhlhe41 CCL13 Ccr6 Ccrl2 Ccr4 Hrh1 Il13 Il17rb Il1rl1 Il4ra Il5 Nfatc2ip Prkcq Rad50 Retnlb Rnf128 Stat6 Tnfsf11
